Organism: Rattus norvegicus
Source: Rat Genome Database disease ontology annotations
Evidence codes: ISO sequence orthology

Genes annotated directly (1):
- Ahr (aryl hydrocarbon receptor): ISO from OMIM; ISO from ClinVar PMID:25741868

Disease: Foveal Hypoplasia 3
This disease is an autosomal recessive disorder characterized by reduced vision and absent foveal light reflex on funduscopy; absence of the foveal pit is confirmed on optical coherence tomography. Infantile nystagmus is present in most patients.
Identifier: DOID:9008677
Synonyms: FVH3; INFANTILE NYSTAGMUS WITH FOVEAL HYPOPLASIA
Parent terms: is a Foveal Hypoplasia
